# mmu-miR-882

Organism: Mus musculus
Source: DIANA-TarBase v9

Targets supported by HITS-CLIP (2571):
Fbxl20, Slc1a4, Clic4, Map4k3, Rhobtb1, Egfr, Brd10, Cdc42ep1, Htr1b, Mapk12, Mgat3, Lamtor1, Rhbdd1, Lmbrd1, Fzd2, Sec24b, Sgce, Tln2, Zkscan8, Gorab, Dido1, Utp3, Ahr, Tagln2, Shisal1,
Kif2a, Ubtf, Btaf1, Mcm3, Pygm, Ciapin1, Slmap, H1f0, Ern1, Aste1, Trim72, Senp2, Prpsap1, Lrrc8a, Gli3, Usb1, Wdr75, Supt6, Gns, Srgap3, Dag1, Mitf, Synpo, Scrn1, Lpar4,
Tmed5, Cntrl, Ahctf1, Naa20, Ogt, Rere, Pa2g4, Smarcc1, Pnisr, Ccdc47, Ids, Xpc, Arpp21, Zfp661, Pdlim7, Hrc, Nptn, Slc31a1, Zfp1, Col1a1, Hnrnpl, Calu, Scarb2, Rnd3, Prkaa1,
Itfg1, Iffo1, Bcl2, Stx17, Cmpk1, Arhgap17, Cers2, Zc3h15, Vmp1, Rassf8, Ubr5, Med1, Mob1b, Fbxl3, Hspd1, Kpna1, Tgfbr1, Cdk17, Fbln2, Gdf11, Tcerg1, Cited2, Tmeff1, Xrcc6, Rcc2,
Fhip1a, Ccnk, Gnai3, Tfcp2, Inhba, Snd1, Pex14, Itga7, Wdr3, Ftsj3, Cers6, Fam199x, Ehd1, Ywhab, Cdkn2c, Cdc73, Sun1, Fis1, Wnt9a, Snap29, Lzts3, Ehbp1l1, Atg13, Slc12a6, Mapre1,
Snx15, Tlr4, Plec, Srpk2, Dicer1, Ska2, Ylpm1, Nphp3, Mier1, Hephl1, Rap1gds1, Helz, Lcor, Snx12, Lrfn4, Rasal2, Cmtm6, Cpsf7, Slc38a12, Ergic1, Fastkd2, Acin1, Pdia3, Scaf1, Cebpz,
Fbxo28, Mrln, Atad2b, Sbf2, Wdr83os, Sestd1, Ip6k2, Ddx6, R3hdm1, Ppargc1b, Srcap, Esrra, Zc3h13, Tmf1, Efr3a, Pdhb, Kbtbd11, Rnf41, Ndfip1, Bbx, Vdr, Nolc1, Chd6, Nhsl3, Rad23a,
Tmem135, Zswim8, Zeb1, Psme3, Slc9a9, Gorasp2, Slc30a7, Ndrg4, Tox4, Dcp2, Aopep, Nop58, Dedd, Mast4, Riok3, Lrrk2, Baz2b, Nckap1, Ppp2r1a, Ubap2, Apbb1ip, Erbb2, Atxn1, Wdr47, Sin3b,
Tcf20, Col6a3, Dusp8, Kcnn3, Rassf3, 2900026A02Rik, Col12a1, Xpr1, Pex13, Alkbh5, Fnip1, Rc3h1, Selenoi, Gna13, Bmf, Hdac4, Pip4p1, Ncoa6, B3galnt2, Zdhhc21, Pelp1, Camsap2, Ppp4r3b, Ganab, Bcat1,
Rreb1, Edc3, Sobp, Cstf1, Ap3d1, Rlim, Rab13, Bach2, Sec24d, Zfp608, Ccdc32, Capn2, Nf1, Fndc3a, Nnmt, Kdm1a, Efcab14, Gnas, Ralgapb, Chmp5, Slc35b4, Ddx42, Apex1, Fat4, Gm57849,
Mgrn1, Rev3l, Lman1, Cdc14b, Ash1l, Rnf213, Pltp, Itgav, Kif21b, Spata2, Dnajc8, Pbrm1, Hmg20a, Arhgef2, Ccdc117, Gga1, Tbc1d15, Alg1, Emc2, Mief1, Maml2, Seh1l, Zfp280d, Dpp8, Arl4c,
Scx, Terf2, Rfx7, Eea1, Rbms2, Sec23ip, Bicc1, Dnmt3a, Ice1, Tead1, Srek1, Mcm2, Srsf9, Hsph1, Isoc1, Hspa4l, Fmr1, Usp34, Casp2, Arrdc3, Ccdc181, Uba3, Nsun2, Usp24, Grb2,
Ipo13, Tmem127, Pdcd4, Tspan17, Top1, Dcaf1, Lrrk1, Actr2, Sh2b3, Il1r1, Fbxo11, Gigyf1, Tpbg, Rab11fip1, Hbegf, Gtpbp1, Nfib, Uxs1, Fdft1, Slc30a4, Ergic3, Tmem106b, Trp63, Ip6k1, Zbtb4,
Ap2b1, Chd9, Tm2d3, Pum2, Socs4, 0610030E20Rik, Mbd6, Ttc28, Arl15, Cryab, Plekho2, Zdhhc8, Lrrc41, Tmem47, Dpm3, Cln5, Taok2, Ncoa7, Kmt2c, Tgfb2, Rap1a, Zfp85, Ddx3x, Dynll1, Fcho2,
Psmb4, Taf6, Cox14, Raly, Creb1, Gprc5c, Gbf1, Trim16, Slc6a9, Ppm1f, Actl6a, Dars1, Chrnb1, Taok1, Poldip2, Socs1, Arl8b, Nptx1, Lyar, Ubr1, Mindy2, Cpsf3, Prpf19, H6pd, Enc1,
Zfp652, Zcchc14, Supt20, Zfp292, Tars1, Ep400, Ccdc141, Rapsn, Gtf2a1, Plaa, Hivep1, Clcn3, Spata13, Chrnd, Myh8, Cacul1, Surf6, Hnrnpm, Akr1b7, Bicd2, Eif2b5, Nfe2l2, Cops6, Scaf11, Slc38a10,
Ptbp2, Cdk12, Ppp4c, Cnih4, Diaph2, Csnk2a1, Arl5a, Rras2, Pakap, Dclk1, Dpy19l1, Hnrnpa2b1, Pts, Rcn2, Stard13, Smad7, Wipf2, Hacd1, Psen2, Ccnb2, Cldnd1, Fam222b, Atxn2l, Ube3a, Kat7,
Heatr5b, Mybl1, Agps, Cplane1, Cnbp, Ets2, Rpa1, Fgfr1, Bltp2, Amer1, Myh3, Arhgap22, Adipor2, Trappc11, Zdhhc4, Lrp10, Snrnp200, Pdp1, Mylip, Kdm3a, Nup153, Dlgap4, Champ1, Xpnpep1, Ipo7,
E2f5, Popdc1, Tax1bp1, Smarcc2, Map2k1, Cand1, Olfml3, Kdelr3, Six1, Nfatc3, Pskh1, Tob1, Nufip2, Ifnar1, Nus1, Insig1, Nap1l1, St8sia2, Ubxn7, Myf5, Nlk, Slc11a2, Pard6g, Hspb8, Cdc42,
Rffl, Sema4c, Phc3, Cdc25b, Cd80, Ppp1r12a, Arpc5, Bmpr2, Fads1, Kctd11, Rin1, Sqle, Slc20a1, Stag2, Rabep1, Cep85, Lpcat1, LTO1, Tmem192, Rhoc, Slc35a2, Pwwp2a, Ncbp3, Aebp2, Mapk1,
Socs5, Vps37a, Shisa5, Csnk2a2, Ankfy1, Selenot, Nbeal1, Rexo2, Zranb2, Hnrnpc, Nid1, Ppp3cb, Sec31a, Copg1, Rnf20, Rpa2, Mapk8, Zhx2, Rbm25, Setd7, Bod1l, Adam10, Ccnt1, Mta1, Aplp2,
Atp5f1b, Nav2, Klf9, Psmd8, Igf2r, Casp3, Rrm2, Memo1, Paip2b, Kif13a, Snx6, Lamp1, Kbtbd7, Bud13, Pgm1, Wdr36, Cdk4, Ap3m1, Kdm6a, Plk1, Sulf1, Dpf2, Prkra, Myo9a, Tram1,
Apaf1, Dusp7, Lrrc58, Nrbp1, Slc38a6, Col3a1, Tgfbr2, Skil, Egr3, Pura, Sptbn1, Cblb, Piezo1, Ctsa, Sertad2, Ptpn12, Ipo5, Rapgef2, Hid1, Tm9sf3, Bdp1, Zbtb18, Ckb, Inafm2, Epc1,
Uso1, Nrdc, Snx3, Chp1, Zmpste24, Ppp3r1, Zbtb47, Abtb3, Cmtm7, Arhgap24, Rhoq, Nck1, Myl6, Ankrd13c, Cherp, Foxo1, Gpbp1, Akap6, Ccna2, Sec62, Zeb2, Dnajb2, Anxa7, Sh3pxd2a, Col4a2,
Cacna1s, Selenom, Suco, Atp2b1, Srpx2, Erc1, Tk1, N4bp1, Pcnx1, Med13, Bcl9, Sesn3, Uba1, Rbpms2, Purb, Brd8, Zfp157, Phtf2, Fbn1, Zbtb11, Abhd12, Flrt2, Usp12, Igf1, Gmps,
Creld1, Cct4, Ddx46, Dap, Lmf2, Bltp3b, Mmp2, Trak2, Flnb, Coro1c, Ppm1b, Eif3l, Sema7a, Bzw2, Retreg2, Zc2hc1a, Rsu1, Tanc1, Slc38a1, Foxk2, Ppp1r18, Oxct1, Zfp609, Cdc42se1, Wapl,
Tshz3, Sucla2, Serp1, Rrbp1, Eif4b, G3bp1, Serpinh1, Afap1l1, Sox11, Tet3, Bcl2l2, Ankzf1, Ube3c, Nrep, Tardbp, Trim56, Ep300, Chst11, Plekho1, Oaz2, Dip2b, Rpn1, Trabd2b, Actc1, Dlgap5,
Rpf1, Xirp2, Zfyve26, Qrich1, Hira, Ankrd52, Cnot1, S1pr2, Map3k20, Kif23, Arid5b, Itch, Nol6, Myh1, Setd1b, Luzp1, Slc72a1, Zfp568, Polr3g, Ptprf, Cul2, Samd4, Taf5l, Fignl1, Klhl13,
Chtf8, Eif3b, Senp5, Notch1, Dab2ip, Atg5, Sack1h, Ldlr, Slc15a4, Cstf2, Ccdc25, Ccne2, Cebpd, Zfp629, Socs3, Glce, Suz12, Des, Arhgap12, Lrch2, Retreg3, Brd1, Cav1, Srrm2, Plxna2,
Mbtd1, Dpysl3, Ndst2, Satb2, Foxp1, Tjp2, Zbtb5, Gcc2, Oga, Paqr3, Ap1g1, Galnt1, Rhoa, Zfp24, Atp2a2, Phf20l1, Klf5, Stk38, Garre1, Senp8, Ncam1, Golph3, Ctdspl2, Sp1, Edem3,
Bcor, Cnot12, Glyr1, Golga1, Ext2, Snx27, Col4a1, App, Pak2, Clk2, Tnpo3, Adh5, Ywhaz, Mapk3, Sec22b, Itgb3, Hyou1, Gprc5b, Ttc39b, Ppp2ca, Scd1, Cic, Dab2, Slc7a1, Anp32e,
St3gal5, Ap1m1, Stk3, Slc6a6, Ago2, Pfdn2, Nr6a1, Pfkm, Trim3, Pds5a, Kif5b, B230219D22Rik, Abhd18, Rapgef1, Mapkap1, Fam98b, Kdsr, Ctsb, Tlk2, Snx14, Vars1, Ptprm, Ilkap, Pde4d, Ap2s1,
Hipk1, Plxnd1, Herc1, Ptprj, Arhgap21, Atad1, Rdx, Septin2, Gabarap, Eif4g2, Septin11, Tiprl, Ankrd37, Camkk2, Lpcat4, Zfp281, Klf6, Phactr4, Syde1, Mrpl27, Ncor2, Sec24a, Trrap, Gphr, Pan3,
Arhgap42, Pitx2, Pex11b, Lbr, Map4, Filip1, Tia1, Mfap3, Gna11, Ythdf3, Sh3pxd2b, Utp20, Supt16, Ppa1, Chd2, Cdh11, Herpud1, Ankhd1, Gdap2, Fn1, Mycbp, Dcaf15, Fchsd2, Zhx1, Mfap3l,
Cd276, 1110002E22Rik, Ext1, Capzb, Sppl2a, Eif4ebp2, Nav1, Pex2, Actr1a, Ybx3, Arfgef1, Prrc1, Ctsl, Numa1, Atp6ap2, Ptk2, Psma3, Ankrd44, Smc4, Cpd, Vim, Tent4b, Vezf1, Gsk3b, Zkscan1,
Csnk1g1, Rasa3, Zmynd8, Abi2, Lrp1, Pxdn, Ubn2, Casq2, Rtf1, Zfand5, Amot, Ubap2l, Hcfc2, Lpin2, Slc48a1, Fxr2, Psmd11, Gnaq, Cdk6, Pcdhb16, Cep20, Mttp, Uhmk1, Akt3, Rbm15,
Dad1, Net1, Rb1cc1, Nup88, Smarca5, Arhgef7, Stx16, Eid1, Arl8a, Nfx1, Hikeshi, Sdad1, Tbc1d25, Casp9, Zcchc2, Ccnd3, Ttc3, Pdcd6ip, Slc75a1, Uchl5, Egln1, Mtpap, Nid2, Cdc42bpa, Anp32a,
Pithd1, Phf21a, Grina, Stradb, Tmem185b, Slc71a2, Maz, St13, Agfg1, Abcf3, Pdia4, Mink1, Cyth3, Adk, Slc25a11, Mmp15, Ifngr2, Vps13d, Eif3e, Adipor1, Atp6v1c1, Arhgef11, Spty2d1, Elovl5, Exoc2,
Dync1h1, Sorbs2, Zmat3, Mepce, Dennd2b, Bacc1, Acvr1b, Plk2, Gapvd1, Usp14, BC005537, Klhl25, Rictor, Gpat4, Stat3, Cdon, Fam53c, Kirrel1, Obsl1, Rest, Dcaf8, Gars1, Fto, Ube4a, Proser3,
Tram2, E2f4, Ppp2r2d, Crebzf, Stat2, Tut7, Tmem33, Asxl2, Prune2, Ppp2r5c, Klf4, Mbtps1, Ibtk, Ap4e1, Anxa1, Plekha1, Nedd4, Zdhhc1, Susd6, Numbl, Chmp4b, Ubr4, Lypla2, Sdhd, Akap7,
Ankrd11, Usp47, Prdm11, Relch, P3h3, Dhx9, Ogdh, Smap2, Man2a1, Edem1, Ubr2, Calcoco1, Postn, Map2k7, Ncbp1, Ahdc1, Met, Wee1, Vps13b, Amfr, Aktip, Dlx3, Gfpt1, Kcnq4, Sec63,
Eef1g, Golim4, Cct8, Phf1, Rbm33, Tbccd1, Usp42, Fam20b, Zfp451, Socs7, Elf1, Fam193a, Rsf1, Lifr, Rbms3, Slc4a7, Ttll5, Fgf2, Washc5, Pola1, Agl, Hat1, Cd9, Usp22, Ubtd1,
Tpr, Brwd3, Cpe, Selenof, Ccnc, Dcp1a, Ccnd2, Rcbtb2, Mrtfb, Txndc12, Elk4, Cnnm4, Hook3, Stk4, Impdh1, Cep350, Tmem184c, Stat5b, Spen, Igf1r, Tmem131, Yars1, Fas, Txn1, Rpn2,
Celf1, Mrpl50, Tmbim4, Gmppa, Pi4ka, Tead4, Esyt1, Lars1, Nhsl1, Copg2, Kdm6b, Foxj3, Dpm1, Ssh2, Rnf111, Atp11b, Csnk1g2, Dync2i1, Sav1, Ulk1, Hectd1, Klhdc10, Ppp1ca, Stard4, Clock,
Msn, Map3k1, Vps41, Mest, Kmt5a, Git1, Dnaja4, Cxxc5, Zfhx3, Znfx1, Itgb5, Lpgat1, Sft2d2, Fstl1, Nes, Slc25a24, Rtn3, Por, Serinc1, Slc39a1, Dusp11, Styxl2, Nbl1, Mecp2, Ing3,
Mrfap1, Spopl, Ppt1, Gja1, Tcf7l2, Cnot6l, Adgrg1, Rplp0, Hadh, Aldh6a1, Dip2c, Hnrnpdl, Psd3, Niban2, Arid2, Aak1, Gnb2, Lpcat3, Ehd2, Dus1l, Adnp2, Phka1, Foxk1, Acbd3, Ptpn9,
Ccnyl1, Chrng, Rnf146, Jph1, Hmga2, Sigmar1, Ing5, Supv3l1, Rer1, Tmem268, Plekha3, Scpep1, Scmh1, Sorbs1, Tead3, Ulk2, Phf6, Ostm1, Mnt, Tnrc6a, Leng8, Nrp1, Tmpo, Gpc1, Lmo7,
Stx7, Thbs1, Naa50, Aldoa, Rab22a, Trmt1, Pwwp2b, Chd7, Mark3, Mpdu1, Serbp1, Ints2, Peak1, Srm, Ltbr, Wdfy3, Dot1l, Arf4, Szrd1, Top2b, Rgma, Cask, Neo1, Emc1, Dbf4,
Pabpc1, Rnf122, Dnm1l, Trub2, Chd4, Insig2, Ehbp1, Rnf38, Fbxl5, Ccm2, Txn2, Rab1a, Taf12, Atxn7l3, Fkbp10, Pdzd11, Syvn1, Zbtb10, Otub1, Hps3, Gnl2, Brinp3, Pcmt1, Phb2, Aifm1,
Mdn1, Ier5, Zfp36l1, Fbxw7, Adgrg6, Sos1, Cxcl12, Nop10, Plcg1, Vps25, Hes1, Il6st, Sfswap, Senp6, Ctnnd1, Zfp410, Epm2aip1, Slc25a12, Igsf3, Dhx32, Ctbp1, Hdac5, Emc7, Dusp16, Aida,
Zhx3, Specc1l, Rmnd5a, Etf1, Gpam, Slc23a2, Vamp2, Ebf3, Spag9, Prkca, Dnaja3, Eprs1, Gimap7, Zbtb37, Atp2b4, Cds2, Smad1, Fnbp4, Enah, Gpbp1l1, Xpa, Iars1, Ncoa1, Cpne3, Svil,
Man1c1, Jarid2, Alkbh1, Ccar2, Max, Sec11a, Slc9a8, Fubp1, Mib1, Ttc19, Irf1, Wls, mt-Co1, Myom1, Dcaf12, Upf2, Klhl2, E2f2, Rab10, Ints3, D5Ertd579e, Ino80d, Otud7b, Tnrc6b, Asap1,
Tmem165, Wwc2, Zdhhc18, Pias4, Plekhh1, Ypel2, Olfml2b, Ppp3ca, Mcm3ap, Hdgf, Actg2, Arhgef10l, Phip, Snai2, Fth1, Trim55, Adgrl1, Hexim1, Kpna6, Ube2g1, Pikfyve, Avl9, Trappc3, Atf7, Slc35c1,
Selenon, Cenpb, Cab39, Hspa9, Aebp1, Dyrk1b, Sgk1, Impa1, Abraxas2, Serinc5, Trir, Tmem43, Nek1, Ldb3, Lfng, Zbtb38, Ppp4r1, Itpr3, Tcof1, Gadd45b, Lpar1, Gimap4, Xrcc5, Magt1, Magi3,
Nlgn2, Naca, Ddx1, Tmem60, Zfp638, Zmiz2, Usp4, Marchf7, Cbfa2t3, Btbd7, Cul4a, Med14, Zfp809, Fbxo32, Ndst1, Ireb2, Palld, Kantr, Birc6, Tbx18, Laptm4b, Gpt2, Trps1, Nsmaf, Resf1,
Sec23a, Ptprk, Acox1, Eif4g1, Gon4l, P4ha1, Fyttd1, Prtg, Bap1, Dvl3, Egr1, Swap70, Ablim3, Plxna1, Ilrun, Slc16a11, Ric1, Tmub2, Kdelr2, Etnk1, Clcn5, Actn1, Atxn7, Edem2, Dhcr7,
Zfp512b, Spryd4, Coro2b, Art1, Myorg, Klf7, Psap, Cyb561d1, Ttc14, Mgat4b, Zdhhc5, Brms1l, Nucks1, Scfd1, Tmem214, Rcor1, Dnajc3, Idh1, Phkb, Ube2r2, Csf1, Taf1, Hk2, Usp8, Tns2,
Hdac7, Epn1, Jam2, Kctd20, Rnf10, Hspa13, Traf6, Atf7ip, Slc27a1, Wdtc1, Bpnt2, Reep5, Mybbp1a, Hif1a, Per2, Ugcg, Srgap2, Rnf145, Akap13, Phf3, Srrt, Efnb1, Atf2, Sec61a1, Samtor,
Nlrc5, Hycc1, Mki67, Angpt1, Slc6a8, Ttll7, Tor3a, Stx5a, Tanc2, Pex5, Lrrc59, Nup50, Dnajc14, Srrm1, Washc4, Mef2d, Hoxa7, Tln1, Prmt2, Ddhd1, Krt17, Runx3, Akirin1, Scaf4, Pcolce,
Actn4, Acly, Galk1, Slc25a37, Rrp12, Anxa2, Dnaja1, Atl2, Anxa6, Ccdc80, Atf6, Agap1, Col18a1, Smc6, Kdelr1, Smpd4, Dagla, Pik3ca, Kmt2b, Wdr44, Ankrd49, Mdfic, Mbnl1, Raver1, Pdlim5,
Klhl30, Kctd9, Mylk4, Nfix, Tnks, Zdhhc13, Peg3, Trim28, Ptgfrn, Akap11, Tmem65, Caprin1, Slc4a1ap, Ccdc71, Cdc27, Ap2a2, Baz1a, Hnrnpd, Synj1, Pabpn1, Nr3c1, Atrx, Pals1, Cct5, Slc35b2,
Naa15, Tbc1d1, Bmi1, Sh3rf1, Nfkbia, Elp5, C2cd3, Hoxc10, Ubfd1, Ndufs1, Zfp142, Zfp397, Sfpq, Neurl1a, Arhgef12, Prmt6, Huwe1, Lmna, Ddx39a, Abcc5, Slf2, Uqcrh, Spred2, Zfp644, Zyx,
Kif1b, Csk, Polr1b, Asah1, Nup98, Myl1, Mapk1ip1l, Cdkn1a, Pak3, Abhd17c, Srpra, Prpf31, Tns3, Cbl, Wdr81, Ubn1, Topors, Mcm6, Ipo8, Ralgapa1, H4c1, Nfe2l1, Fhl3, Tnks2, Reep1,
Rpl22, Picalm, Zfp282, Cnppd1, Cpeb2, Fzd3, Bzw1, Ski, Rrm1, Katnbl1, Rc3h2, Brwd1, Laptm4a, Zfp458, Mef2c, Arhgap11a, Sipa1l1, Mars1, Patl1, Copa, Kpna4, Ei24, Mob4, Cacnb1, Casp8ap2,
Soat1, Brpf1, Tbk1, Tnpo1, Jagn1, Dyrk1a, 2310022A10Rik, Tm9sf4, Myo5a, Rel, Prune1, Gga2, Sdhc, Tm4sf1, Tor1aip2, Epha4, Zfp367, Ttc9, Urb2, Lhfpl6, Hnrnpa0, Vps26a, Ccdc88c, Bcl2l13, Dnajc13,
Preb, Atp5f1c, Srebf2, Icmt, Klhl24, Slc43a2, Lrp12, Ggta1, Csgalnact1, Aamdc, Mphosph10, Iqschfp, Ogn, Tbck, Acvr2a, Hoxc4, Ado, Mylk2, Fbxw11, Pard3, Celf2, Bri3bp, Gnl3, Yipf6, Smap1,
Slc44a2, Slc25a3, Arl10, Cbfb, Slc10a7, Kdm3b, Rsbn1, Fndc3b, Hycc2, Pkp1, Maff, Ctif, Irf2, Rnf217, Prdx1, Usp32, Ndufs2, Ipo11, Fam168a, Slc44a1, Adamts6, Sh3d19, Sh3bgr, Fbxw2, Dlg4,
Dlst, Bin1, Phlpp1, Fam114a1, Zc3h7b, Prr14l, Pias1, Pbx1, Smc2, Usp39, Xiap, Tmed9, Cers5, Kat6a, Sema3b, Frmd4a, Ctnnb1, Map4k4, Atp11a, Phf2, P3h1, Sypl1, Plcb4, Nipbl, Tet2,
Porcn, Sema6a, Atp1a2, Cpq, Sbno2, Nadk, Fndc5, Slc35e1, Ppp2r1b, Aff4, Rbm14, Mllt10, Lrig2, Khsrp, Pdxdc1, Hnrnpul1, Steep1, Wsb1, Atp2a1, Pi4k2a, Xpo1, Atxn1l, Rb1, Lats1, Eif2ak3,
Mtdh, Vegfa, R3hdm2, Pdpr, Zfp516, Slc25a36, Ptar1, Appl1, Ap2a1, Arl6ip1, Hapstr1, Drg1, Pml, Ptdss1, Zbtb33, Slc35f5, Sar1a, Syngr2, Heg1, Tcf12, Sik2, Xrn2, Fmnl3, Lclat1, Ube2k,
Zmym2, Larp1, Vps36, Enho, Nek7, Wac, Rnf4, Rxylt1, Trappc4, Tmem198b, Dnajb12, Sh3bgrl, Pgm2, Pik3c3, Klhl40, Chchd4, Zfp710, Setbp1, Prr12, Tsc22d1, Tfrc, Atp8b2, Eya4, Tmed8, Meis1,
Glcci1, Bahcc1, Sox9, Lgals3, Pja2, Wasf2, Dock7, Crtc2, Dis3, Bcl9l, Ccdc93, Zbtb20, Lmbr1l, Lpin1, Chrna1, Tex2, Sec61a2, Atp1a3, Pkd1, Mef2a, Asxl1, Phf12, Rnf44, Nr2c2, Ablim1,
Phf8, Trak1, Grem1, Kdm2a, Naa40, Mmut, Jun, Prpf8, Acsl3, Synrg, Secisbp2, Denr, Cops2, Tjp1, Prrc2b, Nin, Nsd1, Sppl3, Mycl, Dop1b, Myo10, Klf13, Sf1, Rhbdf1, Ilf3,
Fam135a, Med12, Marchf6, Srr, Pou2f1, Nsd3, Fryl, Chd8, Kansl3, Cdk13, Trim8, Samm50, Mmgt1, Fosl2, Pacs2, Naa25, Erlec1, Trim24, Lrrfip1, Spcs1, Eif5b, Prkd3, Tbl1xr1, Zfp148, Cnn2,
Tiam2, Rprd2, Notch2, Bptf, Cpt2, Atp13a3, Snx4, Ptpa, Ssh1, Ankrd17, Atp6v1b2, Ammecr1, Ammecr1l, Ccn4, Gpr107, Ttbk2, Pcbp4, Rhobtb3, Tex10, Tns1, Ryr1, Ppp2cb, Eml4, Orc2, Dazap2,
Gnb1, Nynrin, Mxra8, Ivns1abp, Ahnak2, Speg, Ctr9, Uggt1, Ptbp3, Pax7, Fyco1, Tnnc1, Psmd3, Apbb2, Ints6, Secisbp2l, Nrp2, Snx7, Trp53inp2, Rnf150, Tef, Zswim4, Trim35, Cd164, Arhgap5,
Utrn, Xylt2, Cpsf6, Grsf1, Ell2, Maoa, Borcs7, Gclc, Ccnt2, Col1a2, Pigf, Bmper, Aqp5, Emc10, Igf2bp2, Sema3e, Crk, Thra, Chd3, Cspg4, Zfhx4, Ppp4r3a, Apc, Mia3, U2surp,
Slc12a2, Pcbp2, Klf3, Tubg1, Cpsf2, Hsp90ab1, Twsg1, Pnkd, Zfp462, Mtmr6, Cnep1r1, Srl, Ccny, Med13l, Deptor, Klf10, Atp6ap1, Pde2a, Arel1, Ndrg1, Glis2, Psmd1, Cope, Abhd2, Esyt2,
Tob2, Erlin2, Rai1, Rack1, Camta2, Serpinb1a, Zfp770, Lmbrd2, Ctns, Vgll4, Osgin1, Gemin5, Rnf6, Tcf7l1, Ankle2, Wsb2, S100pbp, Map3k7, Foxp4, Cyb5b, Ktn1, Pias2, Socs2, Golga5, Samd4b,
Tcp1, Gabarapl1, Nup188, Gpr183, Pogz, Rock2, Nasp, Ckap5, Nploc4, Samd8, Sfmbt1, Tgs1, Npat, Ubp1, Ptprd, Psmd12, Kcnj2, Tut4, Msl1, Zfp827, Prrx1, Itgb1bp2, Emc6, Rps6ka3, Cul4b,
Rbm27, Sdha, Coa5, Rin3, Tspan31, Eaf1, Cdc42bpb, Slc7a2, Rit1, Larp4b, Pi4kb, Eogt, Ankrd50, Cox19, Gmfb, Vwa8, Spaca6, Cdr2, Gfm2, Sun2, Pdzrn3, Sntb2, Cltc, Setx, Nras,
Wasf1, Wdr7, Klhl9, Ccdc88a, Alg11, Vcan, Ppp1r10, Mmp14, Derl1, Dcaf7, Pmpca, Lif, Add1, Bcl2l11, Ddr2, Myo9b, Creb3l2, Marchf8, Mideas, Otud1, Ccar1, Sh2b1, Prep, Fam168b, Usf3,
Usp28, Tmem86a, Baz2a, Uhrf2, Thoc6, Ltbp1, Polr2b, Kat6b, Bms1, Tpm4, Dync1i2, Naa60, Golgb1, St6galnac4, Homer1, Sec24c, Piezo2, Ogfod1, Ing1, Smcr8, Lhfpl2, Eif2ak4, Polr3e, Prrc2c, Pak1ip1,
Hipk3, Hjv, Prrc2a, Zfr, Pogk, Frk, Tbx3, Mlxip, Trp53inp1, Gbe1, Zscan29, Fbxo3, Dst, Gpr157, Ints9, Igfn1, Son, Ttll4, Nr1d2, Hnrnpul2, Hdlbp, Matn2, Tle3, Naa12, Gdpd1,
Uimc1, Wbp1l, Tmx4, Gfpt2, Ssbp3, Tmem123, Rfx3, Abcc1, Gzf1, Yod1, Xpo7, Asb5, Kpnb1, Ptpn14, Bcr, Aup1, Elmod2, Rtn2, Nbr1, Stoml1, Dcbld2, Sike1, Kmt2a, Clasp2, Dgcr8,
Glud1, Irs1, Tnc, Hadha, Zfp318, Dcun1d4, Dcaf10, Rock1, Srp72, Cdin1, Cep104, Sdc1, Fastkd1, Dhx16, Lmf1, Ptpn1, Cdk16, Mast2, Mark2, Swt1, Glmn, Faf2, Crat, Cpsf1, Cnot11,
Snx13, Hp1bp3, Eif2b4, Hspg2, Epb41l2, Vapa, Jmjd1c, Ldb1, Cnn3, Elovl6, Fzd7, H2bc18, Lurap1l, Gss, Abca5, Abcf2, Myl4, Polr2a, Lrp4, Musk, Gatad2a, Dync1li2, Anln, Bysl, Ago1,
Cdsn, Gpr146, Arid4a, Limch1, Pds5b, Ano6, Ptpra, Hk1, Cd63, Zmym3, Ppp1cb, Smg1, Timp3, Vps54, Cdc123, Osbpl8, Spcs2, Msi2, Hmgcs1, Map3k2, Usp31, Mcfd2, Ola1, Siah1a, Tmem45a,
Atp5me, Ttc17, Myof, Sema3d, Tmem167b, Nuak1, Kdm5b, Steap2, Tbx15, Slain2, Arf2, Kmt2e, Arx, Cdc37l1, Odf2, Minpp1, Ggnbp2, Scamp5, Iffo2, Cyfip1, Erfe, Dnal1, Msl2, Itsn2, Zmynd11,
1600012H06Rik, Tcf25, Usp38, Brd3, Zfp62, Lrp6, Emsy, Nfya, Vldlr, Otud4, Hipk2, Osbp, Znrf2, Eef1akmt2, Gls, Fn3krp, Islr, Ppm1l, Chuk, Zfp871, Usp1, Aco1, Ube2c, Tsc22d2, Foxj2,
Kansl1, Jak1, Gatad2b, Abca2, Yif1b, Smchd1, BC005561, Myadm, Tnfrsf1a, Kdm5a, Cacna2d1, Epg5, Psma6, Erbin, Gys1, Fermt2, Chd1, Mtf1, Fhip2a, Vcpip1, Agpat1, Mid1, Ncoa3, Zfp518b, Dusp14,
Pcm1, Cs, Nktr, Cabin1, Adnp, Mllt11, Cggbp1, Tsc1, Rad54l2, Cux1, Bclaf1, Pde3b, Dedd2, Col5a2, Scyl3, Capza2, Bag6, Mapkapk2, Smarca2, Mlec, Zfand3, Atp5po, Casz1, Epc2, Fitm2,
Hmbox1, Dok7, Psmb2, Slc29a1, Hyal2, Myo18a, Mical3, Tmbim6, Dio2, Lpp, Mcat, Dnaaf9, Ppig, Smc3, Fbxo30, Acvr1, Pcdh1, Pten, Specc1, Mmd, Atp1b1, Supt3, Hacd3, Mxd3, Wdr26,
Cluh, Rem1, Mfn2, Senp7, 4833439L19Rik, Adam12, Ncor1, Usp7, Jmy, Ube2w, Orai1, Scd2, Hbp1, Pgrmc1, Vcam1, Bcl2l1, Twf1, Klhl41, Zmiz1, Skap2, Shprh, Txndc11, Tbp, Men1, Surf4,
Cbll1, Slc5a3, Atp6v0b, Unk, Cdh13, Zdhhc17, Tbl3, Mapkbp1, Clptm1l, Adam19, Kctd5, Notch3, Osbpl5, Ypel3, Cramp1, Golga4, Rnf214, Zfp697, Rad21, Sos2, Pmp22, Trip12, C1galt1, Eif2s1, Mxra7,
Mex3c, Ecpas, Tnrc6c, Crebrf, Galc, Mga, Dkc1, Mybph, Arb2a, Akap9, Daam1, Luc7l3, Jkamp, Camk2d, Stam, Sugt1, Pstpip2, Cd47, mt-Nd5, Tspan14, Mbd5, Prkacb, Cfap20, Leprotl1, Pik3c2a,
Ggcx, Tcf4, Eif5, Aqr, Plcb3, Ncoa2, Tnfrsf1b, Dennd5a, Cct3, Xrn1, Nfat5, Flna, Klhl31, Tmem62, P4ha2, Ank, Taf4, B4galt1, Sirpa, Cse1l, Ago3, Smco4, Ccdc6, Wdsub1, Atp6v1a,
Abl2, Rac1, Top2a, Stau1, Megf9, Lrba, Taf15, Ralbp1, Npepl1, Arhgap23, Ccdc127, Loxl3, Rab3gap1, Wbp2, Sparc, Itsn1, Zfp362, Tpp2, Cfl1, Zc3hav1l, Spacdr, Ctnna1, Sec23b, Sgpp1, Tmem182,
Heatr1, Prkg2, Ap1ar, Macf1, Orc5, Rtn4, Hmgn1, Map1a, Rilpl2, Mycbp2, Arid1a, Dusp2, Mtss2, Midn, Castor2, Exosc9, Neb, Megf10, Jup, AI597479, Slc35e4, Chsy1, Abhd17b, Ranbp2, Vti1b,
Prkar2a, Ndfip2, Hivep2, Ehd3, Fbxl16, Fbxo46, Armc8, Stt3a, Frmpd1, Cops3, Arih2, Cep170, Rin2, Eif4enif1, Angptl2, Rbm26, Rad17, Dlg1, Crebbp, Dhx30, Hspa5, Zdhhc9, Smg7, Setd5, Stxbp5,
Utp6, E2f7, Pafah1b1, Nit2, Ube2h, Mon2, Zfp385a, Sdcbp, Prkci, Dynll2, Cobll1, Obscn, Rnf115, Larp4, Hnrnpab, Usp9x, Serpinf1, Igdcc4, Dennd5b, Acsl6, Zfp689, Ttn, Kmt2d, Dtna, Cdk5r1,
Bach1, Pcnp, Ccser2, Rbm5, Mthfd2, Sh3glb2, Ranbp1, Znrf3, Tm9sf2, Creb3l1, Ak1, Trim33, Slc38a2, Copb1, Smad3, Atp2c1, Kmt5b, Vcl, Maml1, Prdx6, Ssx2ip, Zwint, Stt3b, Fam91a1, Gnl3l,
Krit1, Brd4, Baz1b, Oxsr1, Gtpbp2, Bcl7a, Mta2, Crtc3, Cops7b, Mdm4, Gxylt1, Mfsd11, Ryk, Sema6d, Ssrp1, Col5a1, Usp33, Cmtr1, Zfc3h1, Inppl1, Proser1
